Organism: Homo sapiens
Source: Probes & Drugs

Targets (11):
- HTT (huntingtin): biochemical pActivity 5.45
- LMNA (lamin A/C): biochemical pActivity 4.45
- HIF1A (hypoxia inducible factor 1 subunit alpha): biochemical pActivity 5.1
- AMPC: biochemical pActivity 5.5
- NPC1 (NPC intracellular cholesterol transporter 1): biochemical pActivity 5.4
- L3MBTL1 (L3MBTL histone methyl-lysine binding protein 1): biochemical pActivity 4.4
- RAB9A (RAB9A, member RAS oncogene family): biochemical pActivity 5.4
- RORC (RAR related orphan receptor C): biochemical pActivity 5.28
- ALDH1A1 (aldehyde dehydrogenase 1 family member A1): biochemical pActivity 4.35
- FFP: biochemical pActivity 4.1
- GAA (alpha glucosidase): biochemical pActivity 4.95

Compound: PD242857
